Organism: Homo sapiens
Source: Gene Ontology annotations
Aspect: biological process
Evidence codes: IEA electronic annotation; ISS sequence or structural similarity; TAS traceable author statement

Genes annotated directly (3):
- LPCAT3 (lysophosphatidylcholine acyltransferase 3): involved in, ISS; IEA
- MTTP (microsomal triglyceride transfer protein): involved in, TAS
- APOA4 (apolipoprotein A4): involved in, TAS PMID:16159879

GO term: chylomicron assembly
The non-covalent aggregation and arrangement of proteins and lipids in the intestine to form a chylomicron.
Identifier: GO:0034378
Parent terms: is a plasma lipoprotein particle assembly
